# TG(20:1(11Z)/20:1(11Z)/20:3n6)

Organism: Homo sapiens
Source: Harmonizome dataset HMDB Metabolites of Enzymes
Set type: metabolite
Association: protein-metabolite associations by manual literature curation
Measurement: association by literature curation

Genes (34):
MOGAT1, APOC3, LPL, MTTP, CPT1A, APOA4, LIPC, PNLIPRP2, APOA5, PNLIP, MOGAT3, PNPLA3, CPT2, LIPG, LIPF, MOGAT2, CES1, DGAT1, APOA1, LIPE, CETP, P4HB, DGAT2, CD36, CPT1B,
SLC27A1, PNLIPRP1, PNPLA4, LIPA, CEL, APOE, MGLL, APOB, PLB1

Link: http://www.hmdb.ca/metabolites/HMDB50516
